Disease: hypertrophic cardiomyopathy 3
Species: Rattus norvegicus
Database: Rat Genome Database disease ontology annotations
Description: A familial hypertrophic cardiomyopathy that has material basis in heterozygous mutation in the alpha-tropomyosin gene (TPM1) on chromosome 15q22.
Identifier: DOID:0110309
Synonyms: cardiomyopathy familial hypertrophic 3; CMH3
Parent terms: is a familial hypertrophic cardiomyopathy
Evidence codes: ISO sequence orthology; ISS sequence or structural similarity

Genes annotated directly (1):
- Tpm1 (tropomyosin 1): ISO from CTD; ISO from OMIM; ISO from ClinVar PMID:10400910; 1 more
